Organism: Mus musculus
Source: miEAA, GO Annotations indirect mature

microRNAs (9):
- mmu-miR-106a-5p
- mmu-miR-135a-5p
- mmu-miR-15a-5p
- mmu-miR-16-5p
- mmu-miR-17-5p
- mmu-miR-200b-3p
- mmu-miR-20a-5p
- mmu-miR-301b-3p
- mmu-miR-541-5p

microRNA set: regulation of amyloid-beta clearance (GO:1900221)
